Organism: Homo sapiens
Source: Harmonizome dataset NURSA Protein-Protein Interactions
Set type: interacting protein
Association: protein-protein associations by co-occurrence of proteins in complexes recovered using IP-MS
Measurement: protein complex by immuno-precipitation followed by mass spectrometry

Genes (1):
PACS1

Set: WDR37
WD repeat domain 37. This gene encodes a member of the WD repeat protein family. WD repeats are minimally conserved regions of approximately 40 amino acids typically bracketed by gly-his and trp-asp (GH-WD), which may facilitate formation of heterotrimeric or multiprotein complexes. Members of this family are involved in a variety of cellular processes, including cell cycle progression, signal transduction, apoptosis, and gene regulation. [provided by RefSeq, Jul 2008] (NCBI Entrez Gene Database, 22884)
Link: http://www.ncbi.nlm.nih.gov/gene/22884
